Organism: Danio rerio
Source: Gene Ontology annotations
Aspect: biological process
Evidence codes: IEA electronic annotation

Genes annotated directly (1):
- map3k7 (mitogen-activated protein kinase kinase kinase 7): involved in, IEA

Further genes annotated to more specific terms (17):
- smad2 (SMAD family member 2)
- smad5 (SMAD family member 5)
- smad9 (SMAD family member 9)
- smad4a (SMAD family member 4a)
- tgfb1b
- acvrl1 (activin A receptor like type 1)
- itgb5 (integrin subunit beta 5)
- zyx (zyxin)
- eng (endoglin)
- foxh1 (forkhead box H1)
- smad1 (SMAD family member 1)
- tgfb3
- mstnb (myostatin b)
- ltbp3
- tgfb5
- tp53 (tumor protein p53)
- wfikkn1 (WAP, follistatin/kazal, immunoglobulin, kunitz and netrin domain containing 1)

GO term: cellular response to transforming growth factor beta stimulus
Any process that results in a change in state or activity of a cell (in terms of movement, secretion, enzyme production, gene expression, etc.) as a result of a transforming growth factor beta stimulus.
Identifier: GO:0071560
Synonyms: cellular response to TGF-beta stimulus; cellular response to TGFbeta stimulus
Parent terms: is a cellular response to growth factor stimulus; is a response to transforming growth factor beta
Child terms with annotated genes: transforming growth factor beta receptor signaling pathway (17)
